# ventricular cardiac muscle cell differentiation

Organism: Sus scrofa
Source: Gene Ontology annotations
Aspect: biological process
Evidence codes: ISS sequence or structural similarity

The process in which a relatively unspecialized cell acquires specialized features of a ventricular cardiac muscle cell. Cardiac muscle cells are striated muscle cells that are responsible for heart contraction. The ventricle is the part of the heart that pumps blood out of the organ.

Genes annotated directly (1):
- MEF2C (myocyte enhancer factor 2C): involved in, ISS

Further genes annotated to more specific terms (4):
BMP10 PROX1 NKX2-6 HEY2

Identifier: GO:0055012
Synonyms: ventricular cardiomyocyte differentiation; ventricular heart muscle cell differentiation
Parent terms: is a cardiac muscle cell differentiation
Child terms with annotated genes: ventricular cardiac muscle cell development (4)
